GO0070141 response to uv a
Rattus norvegicus, miEAA, miRWalk GO mature

microRNAs (3):
- rno-miR-15a-5p
- rno-miR-16-5p
- rno-miR-322-5p
